# Progenitor cells, Muscle

Organism: Mus musculus
Source: singleCellBase
Tissue: Muscle

Markers, PMID 32533926 (2):
- Col1a1 (collagen, type I, alpha 1)
- Prrx1 (paired related homeobox 1)

Markers, PMID 32160558 (1):
- Pdgfra (platelet derived growth factor receptor, alpha polypeptide)

Subtypes: Fibro-adipogenic progenitors; Fifibro/adipogenic progenitors
Papers: Myocardial B cells are a subset of circulating lymphocytes with delayed transit through the heart | Single-Cell Analysis of the Muscle Stem Cell Hierarchy Identifies Heterotypic Communication Signals Involved in Skeletal Muscle Regeneration
